# long QT syndrome 2

Organism: Mus musculus
Source: Alliance of Genome Resources disease annotations
Evidence codes: IEA electronic annotation

A long QT syndrome that has material basis in dominant inheritance of mutation in the KCNH2 gene on chromosome 7q36.1.

Associated genes (3):
- Alg10 (ALG10 alpha-1,2-glucosyltransferase): implicated via orthology, IEA based on ALG10B (Hsa)
- Kcnh2 (potassium voltage-gated channel, subfamily H (eag-related), member 2): implicated via orthology, IEA based on KCNH2 (Hsa)
- Kcnh6 (potassium voltage-gated channel, subfamily H (eag-related), member 6): implicated via orthology, IEA based on kcnh6a (Dre)

Identifier: DOID:0110645
Synonyms: KCNH2-RELATED LONG QT SYNDROME; LONG QT SYNDROME, BRADYCARDIA-INDUCED; LQT2
Parent terms: is a autosomal dominant disease; is a digenic disease; is a long QT syndrome
